formate metabolic process
Escherichia coli K-12, Gene Ontology annotations

The chemical reactions and pathways involving formate, also known as methanoate, the anion HCOO- derived from methanoic (formic) acid.

Identifier: GO:0015942
Synonyms: formate metabolism
Parent terms: is a monocarboxylic acid metabolic process
Child terms with annotated genes: formate oxidation (21); mixed acid fermentation (5)
Aspect: biological process
Evidence codes: IEA electronic annotation

Genes annotated directly (1):
- fdhF (formate dehydrogenase H): involved in, IEA

Further genes annotated to more specific terms (25):
adhE dcuC fdnG fdnH fdnI fdoG fdoH fdoI focA focB hybA hycB hycC hycD hycE hycF hycG hyfB hyfC hyfD hyfE hyfF hyfG hyfI ldhA
